U.lp
Caenorhabditis elegans, Alliance of Genome Resources curated wild-type expression

cell of pedigree U.lp.

Identifier: WBbt:0008241
Parent terms: is a linker_killer

Genes expressed here (1):
- efa-6 (Exchange factor for Arf-6): (Nematoda Life Stage, in situ reporter) PMID:30220571
